Organism: Macaca mulatta
Source: Gene Ontology annotations
Aspect: molecular function
Evidence codes: IEA electronic annotation

Genes annotated directly (2):
- ANK3 (ankyrin 3): enables, IEA
- SORL1 (sortilin related receptor 1): enables, IEA

Further genes annotated to more specific terms (15):
- SEC61G (SEC61 translocon subunit gamma)
- BLOC1S3 (biogenesis of lysosomal organelles complex 1 subunit 3)
- TOMM70 (translocase of outer mitochondrial membrane 70)
- TMED10 (transmembrane p24 trafficking protein 10)
- TIMM22 (translocase of inner mitochondrial membrane 22)
- SEC62 (SEC62 homolog, preprotein translocation factor)
- TOMM40 (translocase of outer mitochondrial membrane 40)
- PEX14 (peroxisomal biogenesis factor 14)
- TIMM17A (translocase of inner mitochondrial membrane 17A)
- SEC61A1 (SEC61 translocon subunit alpha 1)
- TIMM17B (translocase of inner mitochondrial membrane 17B)
- TOMM40L (translocase of outer mitochondrial membrane 40 like)
- PEX13 (peroxisomal biogenesis factor 13)
- TIMM23 (translocase of inner mitochondrial membrane 23)
- ABCA1 (ATP binding cassette subfamily A member 1)

GO term: protein transporter activity
Directly binding to a specific protein and delivering it to a specific cellular location.
Identifier: GO:0140318
Parent terms: is a transporter activity
Child terms with annotated genes: transmembrane protein transporter activity (15)
